G-protein coupled receptor signaling pathway, coupled to cyclic nucleotide second messenger (GO:0007187)
Caenorhabditis elegans, WormEnrichr library Coexpression Predicted GO Biological Process 2018

Set type: genes predicted for the term from their co-expression with genes already linked to it

Genes (200):
aat-5, abts-3, acr-12, acr-19, acr-2, acy-2, aex-3, aex-6, amt-2, amt-3, avr-14, bug-1, cab-1, cal-4, camt-1, casy-1, cat-1, ccb-1, cdka-1, cdkl-1, ceh-24, cha-1, che-12, cho-1, cka-2,
ckk-1, ckr-2, clip-1, cmk-1, cpna-4, cpna-5, cwp-5, daf-37, daf-5, dgk-1, dop-1, dop-2, dop-3, dop-5, dop-6, dyn-1, eat-4, egl-2, egl-21, egl-23, egl-3, egl-36, egl-47, egl-8, F10E7.9,
F21D12.3, F54C9.7, flp-1, flp-11, flp-12, flp-18, flp-7, flp-9, gar-1, gar-2, gbb-1, gbb-2, gcy-15, glc-3, glr-1, glr-3, glr-5, gnrr-4, gpa-14, gpa-2, gpa-3, gpa-7, gpcp-1, hif-1, ida-1,
irk-1, jnk-1, K09E9.4, kcc-2, kcnl-2, kin-1, klu-1, klu-2, kvs-1, lgc-30, lgc-38, lgc-39, lgc-4, lgc-41, lgc-46, lgc-50, lgc-56, lgc-57, lgc-58, lite-1, lron-14, M03C11.1, madd-4, marc-5, mec-1,
mec-17, mec-18, mec-2, mec-4, mec-7, mec-9, mgl-2, mgl-3, mod-1, mps-1, nca-2, ncx-4, nhr-6, nlp-1, nlp-14, nmr-1, npr-1, npr-16, npr-18, npr-27, npr-28, npr-3, odr-10, odr-3, olrn-1,
pag-3, pde-1, pde-3, pde-4, pdfr-1, plc-1, ptl-1, qui-1, rab-3, rab-37, rbf-1, rga-6, rgs-3, rimb-1, sad-1, saeg-1, sbt-1, scd-2, ser-2, ser-3, ser-4, ser-7, slo-2, snet-1, sng-1,
snn-1, snt-1, snt-3, snt-4, snt-7, sol-1, sta-1, sulp-1, syd-1, tag-180, tax-6, tbc-16, tbc-18, tbc-8, tig-2, tmc-1, tom-1, tpa-1, trk-1, trp-1, trp-2, twk-17, twk-29, twk-43, twk-7,
tyra-2, tyra-3, ubc-17, ubc-21, unc-10, unc-103, unc-104, unc-13, unc-14, unc-17, unc-18, unc-2, unc-25, unc-31, unc-36, unc-41, unc-43, unc-47, unc-58, unc-64, unc-7, unc-77, unc-79, unc-80, unc-9
